Transcription factor: ZNF12 (zinc finger protein 12)
Species: Homo sapiens
Database: ChEA3 tissue library, upper GI
Content: genes co-expressed with the factor in samples of this tissue

Co-expressed genes (300):
AKAP11, NPM1P24, MORC1, MIR1915HG, SLC10A1, GOLGA2P9, IGSF22, GCLC, ZNF662, AC007229.3, FOXO1, NUDCD1, SELENOI, SSH3, KCNF1, ZKSCAN2, TMEM214, PNLIPRP2, PLK4, PTPRN2, CMC4, C6orf163, PADI4, SLC39A11, BAD,
POLR3GL, RP11-172F4.2, CATSPERD, TIMM8A, KPNA3, FRMD5, SRM, YME1L1, SRRM4, ARF6, PDE4A, TMEM187, TNFRSF19, RP11-574F21.3, RP11-401N16.2, TMEM39A, RPL23AP74, TMEM86A, SRR, RABGEF1, SLC25A11, THOC2, ZNF91, IQCE, RP11-759F5.1,
KIAA2013, TOB2, GS1-124K5.12, TRIM44, C1orf122, RP11-1109M24.7, RP11-163G10.4, POTEE, ZNF418, RPL31P52, PSMD7, TRAPPC3, GRSF1, SLC22A20P, CIP2A, RPL7P32, CD28, CTC-550B14.1, RPL13AP2, HDX, RASSF8, VIRMA, DHRS1, PRKAB2, NABP2,
KIF5C, STAU2, RP11-762I7.5, COA4, USP16, STAC2, LIN54, TMEM62, MRPL17, CTLA4, NDUFA5P11, RP11-697H10.1, PPP1R35, FANCD2, SSPOP, REV3L, ANKRD46, TSSK3, CHIC2, ACO1, PEX5L, HIC1, AC090602.2, TES, BNIPL,
ARGFXP1, TBC1D23, RP11-353H3.1, SKA2, SCN7A, VAMP1, CDYL, C11orf68, BCRP2, YRDC, SMKR1, CNNM1, TTYH2, ARHGAP11B, ZNF443, INO80C, RAMACL, RP11-111H13.1, PSPN, MTND6P19, EPHB2, HEXA, UBBP1, SMCO1, ZNF682,
PHETA2, SEPTIN8, GALNS, FLG2, PBX3, ZNF655, THOC5, SYCP2, RP11-465N4.2, PALM2AKAP2, NIM1K, FBXL8, CABLES1, STAG1, RGS19, ZNF286B, RPL23AP7, CCDC159, KNG1, ZNF396, PPP2CB, RP11-100N21.1, CMBL, H3P12, CCDC28B,
IPO8, MEGF9, SGPP1, PRDM7, RARA, MTHFD1, METTL3, ZNF112, LZTS2, ADAM7, RPL36AL, SFMBT1, TMEM167A, MYO16, IFT57, MGME1, CCDC149, COA7, RPL12P35, MTND4P16, FRG1, SF3B5, AC016577.1, MTMR10, ASNSD1,
MBLAC2, DHX15, RPS2P48, MRPL44, TM6SF2, POLR2M, PHF23, TANGO2, RP11-927P21.5, GPR173, FAM43B, LAGE3P1, GLIS2, LSM11, PYCR1, AL138479.3, CEP19, MTLN, SYT17, ETV5, APLF, NXN, TREML4, MTCO3P12, AC007365.4,
CTB-63M22.1, EXOSC4, ZFPM1, ANOS1, ACOT4, NUP153, FAM193B, KDELR2, RP11-52B19.10, DCLK2, KTI12, BFAR, SEPTIN2, RAB3GAP1, MBD1, RP11-452D2.2, VDAC2, RTCB, CEP41, GTF2H1, BMP1, USP51, RP11-216N21.2, GINS4, NMT2,
ABI3, C5orf15, MTRNR2L7, TJP2, BCAR1, GASK1B, WWP1, CCL14, KCTD7, ELOF1, NADSYN1, C17orf67, ARHGAP31, RP4-796I17.5, PSMC1, SAR1B, MFGE8, PDCD7, FANCM, XPNPEP1, SPOUT1, DPM1, AC068044.1, SUGP1, ACADSB,
EGLN1, OSGEPL1, PSME4, NBPF26, SERP1, BET1, ALG6, EIF3D, FASTKD1, TOMM70, PDE1A, GLYR1, SERPINB8, CCZ1, DACH1, LRR1, SPSB2, TIMM17A, CTD-2396E7.7, SWT1, SNUPN, USHBP1, SRSF9, RPL12P11, RWDD3,
RPL5P35, FAM184A, STOML3, TCEA1P4, H2AX, SPRTN, RPL7P6, CT55, MSH3, FRMD4A, MIGA1, AQP11, IMPACT, WASH3P, ANGPTL2, TMEM25, SCAF11, FRMPD4, NDUFA3, STARD5, CREBBP, SCRN3, SEMA6D, AZI2, THNSL2
